Disease: mitochondrial Parkinson's disease
Species: Homo sapiens
Database: Rat Genome Database disease ontology annotations
Description: A Parkinson's disease that is largely attributable to mitochondrial dysfunction.
Identifier: DOID:0070844
Synonyms: mitochondrial Parkinson disease; mitochondrial PD; mitoPD
Parent terms: is a Parkinson's disease; is a mitochondrial metabolism disease
Child terms with annotated genes: Parkinson's disease 2 (2)
Evidence codes: EXP inferred from experiment; IAGP association of genotype and phenotype

Genes annotated directly (3):
- FMC1 (formation of mitochondrial complex V assembly factor 1): EXP from CTD PMID:29371327
- MT-TK (mitochondrially encoded tRNA lysine): IAGP from ClinVar PMID:12784281
- MT-TT (mitochondrially encoded tRNA threonine): EXP from CTD

Further genes annotated to more specific terms (2):
PRKN, PODXL
